# APOLD1

Organism: Homo sapiens
Source: miEAA, NPInter mature

microRNAs (22):
hsa-miR-1264, hsa-miR-1912-3p, hsa-miR-302a-3p, hsa-miR-302b-3p, hsa-miR-302c-3p, hsa-miR-302d-3p, hsa-miR-302e, hsa-miR-3121-3p, hsa-miR-324-3p, hsa-miR-372-3p, hsa-miR-373-3p, hsa-miR-4263, hsa-miR-516a-3p, hsa-miR-516b-3p, hsa-miR-520a-3p, hsa-miR-520b-3p, hsa-miR-520c-3p, hsa-miR-520d-3p, hsa-miR-520e-3p, hsa-miR-520f-3p, hsa-miR-641, hsa-miR-875-3p
